Organism: Schizosaccharomyces pombe
Source: Gene Ontology annotations
Aspect: biological process
Evidence codes: IMP mutant phenotype

Genes annotated directly (2):
- rgf2 (RhoGEF for Rho1 Rgf2): involved in, IMP PMID:19189958
- rho1 (Rho family GTPase Rho1): involved in, IMP PMID:19189958

GO term: positive regulation of regulation of ascospore wall (1->3)-beta-D-glucan biosynthetic process
Any process that activates or increases the frequency, rate or extent of ascospore wall (1->3)-beta-D-glucan biosynthetic process.
Identifier: GO:0140748
Parent terms: is a regulation of ascospore wall (1->3)-beta-D-glucan biosynthetic process; is a positive regulation of (1->3)-beta-D-glucan biosynthetic process; is a positive regulation of cell cycle process; is a positive regulation of reproductive process
Regulates: positively regulates ascospore wall (1->3)-beta-D-glucan biosynthetic process
